GO term: sulfotransferase activity
Species: Gallus gallus
Database: Gene Ontology annotations
Description: Catalysis of the transfer of a sulfate group from 3'-phosphoadenosine 5'-phosphosulfate to the hydroxyl group of an acceptor, producing the sulfated derivative and 3'-phosphoadenosine 5'-phosphate.
Identifier: GO:0008146
Synonyms: sulphotransferase activity
Parent terms: is a transferase activity, transferring sulphur-containing groups
Child terms with annotated genes: N-acetylglucosamine 6-O-sulfotransferase activity (5); aryl sulfotransferase activity (3); protein-tyrosine sulfotransferase activity (2); N-acetylgalactosamine 4-sulfate 6-O-sulfotransferase activity (1); galactose 3-O-sulfotransferase activity (3); proteoglycan sulfotransferase activity (25)
Aspect: molecular function
Evidence codes: IBA biological aspect of ancestor; IEA electronic annotation

Genes annotated directly: enables, IEA (32):
WSCD1, WSCD2, CHST15, HS3ST3B1L, A0A8V0Z1U8, SULT1B, UST, NDST4, NDST1, CHST6, HS6ST2, A0A8V0XQM5, HS6ST1, HS3ST5, DSEL, SULT4A1, CHST7, CHST1, HS2ST1, CHST2, HS3ST1, HS3ST3A1, HS3ST6, CHST3, NDST3,
SULT1C3, A0A8V0YCD9, HS3ST1L, NDST2, HS3ST4, SULT1B1, SULT1E1

Genes annotated directly: enables, IEA; IBA (16):
- A0A8V0Z095
- CHST10 (carbohydrate sulfotransferase 10)
- CHST12 (carbohydrate sulfotransferase 12)
- CHST13 (carbohydrate sulfotransferase 13)
- CHST14 (carbohydrate sulfotransferase 14)
- CHST8 (carbohydrate sulfotransferase 8)
- CHST9 (carbohydrate sulfotransferase 9)
- LOC101747844 (carbohydrate sulfotransferase 9-like)
- LOC415852 (sulfotransferase family cytosolic 2B member 1-like)
- LOC421740 (sulfotransferase family 3A, member 1-like)
- LOC427933 (sulfotransferase 6B1-like)
- LOC769841 (sulfotransferase family cytosolic 2B member 1-like)
- SULT (sulfotransferase)
- SULT2B1 (sulfotransferase family 2B member 1)
- SULT6B1 (sulfotransferase family 6B member 1)
- SULT6B1L (sulfotransferase family, cytosolic, 6B, member 1-like)

Further genes annotated to more specific terms (5):
GAL3ST1, GAL3ST2, GAL3ST4, TPST1, TPST2
